Organism: Homo sapiens
Source: Harmonizome dataset PFOCR Pathway Figure Associations 2024
Set type: pathway
Association: protein-pathway associations extracted from figures in published literature
Measurement: association by literature curation

Genes (30):
- ATF2 (activating transcription factor 2)
- BCL2 (BCL2 apoptosis regulator)
- CCR5 (C-C motif chemokine receptor 5)
- CD14 (CD14 molecule)
- CDH1 (cadherin 1)
- CDH5 (cadherin 5)
- CTNNB1 (catenin beta 1)
- EGR1 (early growth response 1)
- ETS1 (ETS proto-oncogene 1, transcription factor)
- ICAM1 (intercellular adhesion molecule 1)
- IL10 (interleukin 10)
- IL12RB2 (interleukin 12 receptor subunit beta 2)
- IL1B (interleukin 1 beta)
- ITGA2 (integrin subunit alpha 2)
- ITGA4 (integrin subunit alpha 4)
- ITGB3 (integrin subunit beta 3)
- KITLG (KIT ligand)
- MITF (melanocyte inducing transcription factor)
- NOS1 (nitric oxide synthase 1)
- OSM (oncostatin M)
- RELA (RELA proto-oncogene, NF-kB subunit)
- SELE (selectin E)
- SELP (selectin P)
- SP1 (Sp1 transcription factor)
- STAT1 (signal transducer and activator of transcription 1)
- SYK (spleen associated tyrosine kinase)
- TNFRSF10B (TNF receptor superfamily member 10b)
- TNFRSF10C (TNF receptor superfamily member 10c)
- TNFRSF11B (TNF receptor superfamily member 11b)
- VCAM1 (vascular cell adhesion molecule 1)

Gene set: PMC2997007__F5
Candidate master switch molecules and signaling pathways involved in LPS-induced inflammatory response of monocyte THP-1 cells (Pathway Figure Optical Character Recognition, )
Study: PMC2997007
Link: https://pfocr.wikipathways.org/figures/PMC2997007__F5.html
